# positive regulation of lipase activity

Organism: Rattus norvegicus
Source: Gene Ontology annotations
Aspect: biological process
Evidence codes: IDA direct assay

Any process that increases the frequency, rate or extent of lipase activity, the hydrolysis of a lipid or phospholipid.

Genes annotated directly (1):
- Plin5 (perilipin 5): involved in, IDA PMID:23353597

Identifier: GO:0060193
Parent terms: is a positive regulation of hydrolase activity
